Disease: arteriovenous malformations of the brain
Species: Mus musculus
Database: Alliance of Genome Resources disease annotations
Description: A central nervous system benign neoplasm that derives from endothelial cells and that is located in the brain.
Identifier: DOID:0060688
Synonyms: BAVM; Cerebral Arteriovenous Malformation; cerebral arteriovenous malformations; congenital intracranial arteriovenous malformations; intracranial arteriovenous malformation; intracranial arteriovenous malformations
Parent terms: is a central nervous system benign neoplasm; is a arteriovenous malformation; is a intracranial arterial disease; is a Central Nervous System Vascular Malformations
Evidence codes: IEA electronic annotation; TAS traceable author statement

Associated genes (12):
- Acvrl1 (activin A receptor, type II-like 1): implicated, TAS (Acvrl1<tm2.1Spo>) PMID:22571958
- Eng (endoglin): implicated, TAS (Eng<tm2.1Hma>) PMID:22571958 | implicated via orthology, IEA based on ENG (Hsa)
- Flt1 (FMS-like tyrosine kinase 1): marker via orthology, IEA based on FLT1 (Hsa)
- Il6 (interleukin 6): implicated via orthology, IEA based on IL6 (Hsa)
- Kdr (kinase insert domain protein receptor): marker via orthology, IEA based on KDR (Hsa)
- Kras (Kras proto-oncogene, GTPase): implicated, TAS (Kras<tm4Tyj>) PMID:32552404 | implicated via orthology, IEA based on KRAS (Hsa)
- Lemd3 (LEM domain containing 3): implicated via orthology, IEA based on lemd3 (Dre)
- Notch4 (notch 4): implicated, TAS (Tg(tetO-Notch4*)1Rwng) PMID:18667694
- Pitpnm3 (PITPNM family member 3): implicated via orthology, IEA based on pitpnm3 (Dre)
- Sars1 (seryl-tRNA synthetase 1): implicated via orthology, IEA based on sars1 (Dre)
- Smad9 (SMAD family member 9): implicated via orthology, IEA based on smad9 (Dre)
- Vegfa (vascular endothelial growth factor A): marker via orthology, IEA based on VEGFA (Hsa)
